# abnormal embryo

Organism: Xenopus laevis
Source: Xenbase phenotype annotations

Abnormality of embryo.

Genes whose perturbation gives this phenotype (1):
- clk1.L (CDC like kinase 1 L homeolog): morpholino injection PMID:33230114

Identifier: XPO:0100202
Synonyms: abnormality of embryo
